# dynein heavy chain binding (GO:0045504)

Organism: Mus musculus
Source: miEAA, GO Annotations indirect mature

microRNAs (35):
mmu-miR-712-5p, mmu-miR-124-3p, mmu-miR-453, mmu-miR-3085-3p, mmu-miR-764-3p, mmu-miR-3470b, mmu-miR-3475-3p, mmu-miR-330-5p, mmu-miR-466d-5p, mmu-miR-5114, mmu-miR-709, mmu-miR-181a-5p, mmu-miR-876-5p, mmu-miR-129-1-3p, mmu-miR-7b-5p, mmu-miR-3087-3p, mmu-miR-5133, mmu-let-7b-5p, mmu-miR-129-2-3p, mmu-miR-298-5p, mmu-miR-326-3p, mmu-miR-466k, mmu-miR-15a-5p, mmu-miR-1199-5p, mmu-miR-425-5p,
mmu-miR-3066-5p, mmu-miR-17-5p, mmu-miR-434-3p, mmu-miR-466i-5p, mmu-miR-1933-3p, mmu-miR-3064-5p, mmu-miR-1896, mmu-miR-340-5p, mmu-miR-466l-5p, mmu-miR-3074-5p
